# regulation of nodal signaling pathway

Organism: Mus musculus
Source: Gene Ontology annotations
Aspect: biological process
Evidence codes: IDA direct assay; IMP mutant phenotype

Any process that modulates the frequency, rate or extent of nodal signaling pathway.

Genes annotated directly (1):
- Dmrt1 (doublesex and mab-3 related transcription factor 1): acts upstream of or within, IMP (regulates nodal signaling pathway) PMID:23473982

Shown not to apply (1):
- Dact1 (dishevelled-binding antagonist of beta-catenin 1): involved in, IDA PMID:17197390

Further genes annotated to more specific terms (4):
- Cer1 (cerberus 1, DAN family BMP antagonist)
- Dact2 (dishevelled-binding antagonist of beta-catenin 2)
- Dand5 (DAN domain family member 5, BMP antagonist)
- Lefty1 (left right determination factor 1)

Identifier: GO:1900107
Synonyms: regulation of nodal signaling; regulation of nodal signalling pathway
Parent terms: is a regulation of activin receptor signaling pathway
Regulates: regulates nodal signaling pathway
Child terms with annotated genes: negative regulation of nodal signaling pathway (4)
